Organism: Danio rerio
Source: Alliance of Genome Resources disease annotations
Evidence codes: IEA electronic annotation; TAS traceable author statement

Associated genes (11):
- slc7a14a (solute carrier family 7 member 14a): implicated via orthology, IEA based on Slc7a14 (Mmu)
- myo15ab (myosin XVAb): implicated via orthology, IEA based on Myo15a (Rno)
- atp6v0e1 (ATPase H+ transporting V0 subunit e1): implicated, TAS (ucd6) PMID:29048427; TAS (ucd6) PMID:28900183
- aipl1 (AIP like 1 HSP90 co-chaperone): implicated via orthology, IEA based on AIPL1 (Hsa)
- vsx2 (visual system homeobox 2): implicated via orthology, IEA based on VSX2 (Hsa)
- slc7a14b (solute carrier family 7 member 14b): implicated via orthology, IEA based on Slc7a14 (Mmu)
- pnpla6 (patatin-like phospholipase domain containing 6): implicated via orthology, IEA based on sws (Dme)
- pnpla7b (patatin-like phospholipase domain containing 7b): implicated via orthology, IEA based on sws (Dme)
- atp5if1a (ATP synthase inhibitory factor subunit 1a): implicated, TAS (tq209) PMID:29867190
- aqp4 (aquaporin 4): implicated via orthology, IEA based on AQP4 (Hsa)
- myo15aa (myosin XVAa): implicated via orthology, IEA based on Myo15a (Rno)

Further genes annotated to more specific terms (46):
- adgrv1 (adhesion G protein-coupled receptor V1)
- arsg (arylsulfatase G)
- atf6 (activating transcription factor 6)
- bdnf (brain derived neurotrophic factor)
- cdh23 (cadherin related 23)
- cib2 (calcium and integrin binding family member 2)
- cisd2 (CDGSH iron sulfur domain 2)
- clrn1 (clarin 1)
- cnga3a (cyclic nucleotide gated channel subunit alpha 3a)
- cngb3.1 (cyclic nucleotide gated channel subunit beta 3, tandem duplicate 1)
- espn (espin)
- fzd4 (frizzled class receptor 4)
- gnat2 (G protein subunit alpha transducin 2)
- hars (histidyl-tRNA synthetase)
- mt-nd1 (NADH dehydrogenase 1, mitochondrial)
- myo7aa (myosin VIIAa)
- myo7ab (myosin VIIAb)
- ndp (norrin cystine knot growth factor NDP)
- opn1lw1 (opsin 1 (cone pigments), long-wave-sensitive, 1)
- opn1lw2 (opsin 1 (cone pigments), long-wave-sensitive, 2)
- opn1sw1 (opsin 1 (cone pigments), short-wave-sensitive 1)
- pcdh15a (protocadherin-related 15a)
- pcdh15b (protocadherin-related 15b)
- pde6c (phosphodiesterase 6C, cGMP-specific, cone, alpha prime)
- pde6ga (phosphodiesterase 6G, cGMP-specific, rod, gamma, paralog a)
- pde6ha (phosphodiesterase 6H, cGMP-specific, cone, gamma, paralog a)
- pdzd7a (PDZ domain containing 7a)
- pdzd7b (PDZ domain containing 7b)
- pitx2 (paired-like homeodomain 2)
- prps1a (phosphoribosyl pyrophosphate synthetase 1A)
- prps1b (phosphoribosyl pyrophosphate synthetase 1B)
- prpsap1 (phosphoribosyl pyrophosphate synthetase-associated protein 1)
- prpsap2 (phosphoribosyl pyrophosphate synthetase-associated protein 2)
- slc4a7 (solute carrier family 4 member 7)
- timm13 (translocase of inner mitochondrial membrane 13 homolog (yeast))
- timm8a (translocase of inner mitochondrial membrane 8 homolog A (yeast))
- timm8b (translocase of inner mitochondrial membrane 8 homolog B (yeast))
- tyr (tyrosinase)
- ush1c (Usher syndrome 1C)
- ush1ga (Usher syndrome 1Ga (autosomal recessive))
- ush1gb (Usher syndrome 1Gb (autosomal recessive))
- ush2a (Usher syndrome 2A (autosomal recessive, mild))
- wfs1a (Wolfram syndrome 1a (wolframin))
- wfs1b (Wolfram syndrome 1b (wolframin))
- whrna (whirlin a)
- whrnb (whirlin b)

Disease: blindness
An eye disease characterized by a lack or loss of vision.
Identifier: DOID:1432
Synonyms: acquired blindness; amauroses; amaurosis; complete blindness; hysterical blindness; legal blindness
Parent terms: is a eye disease; is a Vision Disorders
Child terms with annotated genes: Norrie disease (2); color blindness (12); Deaf-Blind Disorders (32)
